# AMP binding

Organism: Xenopus tropicalis
Source: Gene Ontology annotations
Aspect: molecular function
Evidence codes: IBA biological aspect of ancestor; IEA electronic annotation

Binding to AMP, adenosine monophosphate.

Genes annotated directly (2):
- acss1 (acyl-CoA synthetase short chain family member 1): enables, IEA
- acss2.2 (acyl-CoA synthetase short-chain family member 2, gene 2): enables, IEA

Genes annotated directly: enables, IBA (4):
- aprt (adenine phosphoribosyltransferase)
- prkag1 (protein kinase, AMP-activated, gamma 1 non-catalytic subunit)
- prkag2 (protein kinase, AMP-activated, gamma 2 non-catalytic subunit)
- prkag3 (protein kinase, AMP-activated, gamma 3 non-catalytic subunit)

Identifier: GO:0016208
Parent terms: is a adenyl ribonucleotide binding; is a anion binding; is a cation binding
